microRNA set: MEG3
Species: Homo sapiens
Database: miEAA, NPInter precursor

microRNAs (2):
- hsa-mir-29c
- hsa-mir-24-1
